Organism: Drosophila melanogaster
Source: FlyEnrichr library KEGG 2019
Set type: genes taking part in a curated pathway

Genes (16):
- beta3GalTII (beta-1,3-Galactosyltransferase II)
- beta4GalT7 (beta-4-galactosyltransferase 7)
- botv (brother of tout-velu)
- CG31743 (uncharacterized protein)
- Chpf (Chondroitin polymerizing factor)
- Chsy (Chondroitin sulfate synthase)
- Csgalnact (Chondroitin sulfate N-acetylgalactosaminyltransferase)
- Hs2st (Heparan sulfate 2-O-sulfotransferase)
- Hs3st-A (Heparan sulfate 3-O sulfotransferase-A)
- Hs3st-B (Heparan sulfate 3-O sulfotransferase-B)
- Hs6st (Heparan sulfate 6-O-sulfotransferase)
- Hsepi (Heparan sulfate C5-epimerase)
- oxt (peptide O-xylosyltransferase)
- sfl (sulfateless)
- sotv (sister of tout-velu)
- ttv (tout-velu)

Gene list: Glycosaminoglycan biosynthesis
